Organism: Homo sapiens
Source: Enrichr library lncHUB lncRNA Co-Expression
Set type: genes whose expression correlates most with the named gene across public RNA-seq samples
Resource: https://amp.pharm.mssm.edu/lnchub/

Genes (100):
CYFIP2, COL4A4, MAL, RANBP3L, NPHS2, ATP5F1A, MTMR10, PRR35, TMEM213, GPAT3, TFCP2L1, PTGER3, SLC16A12, CDH16, SCNN1G, FECH, MCCD1, CRYL1, WNT9B, CDKL1, TMEM52B, PDE1A, SLC5A3, RAP1GAP, AMFR,
DMAC2L, FXYD4, SIM1, TMEM72, SLC9A4, ESRRG, ADGRF3, CLDN8, SLC25A30, ALDH6A1, OVCH2, TMEM61, SLC60A1, PPP1R1A, SLC43A2, BICDL1, DUSP9, ABHD14A-ACY1, BSND, AVPR2, ACOT11, KNG1, ATP1B1, PAQR5, KCNJ1,
AXDND1, COBLL1, ACY1, MPC1, ARHGAP24, ESRRB, CLDN19, FXYD2, WNK4, EGF, UXS1, HSPA2, PLCL1, AIF1L, SLC16A7, PPARGC1A, ATP1A1, TSPAN33, CLDN10, RNF212B, GABARAPL1, USP2, SMIM5, SLC9A3, AQP2,
SLC12A1, UMOD, SLC12A3, MRPS6, DEFB1, PRKN, CASR, EMX1, HOXD8, TMEM207, SLC6A12, CYS1, HIBADH, MFAP3L, ACADM, DNAJC11, OGDHL, CGNL1, HSD11B2, CLCNKA, FXYD6-FXYD2, NDUFS1, SUCLG1, CLCNKB, CLCN5

Set: LINC01762
